Gene list: 16533762-Table1
Species: Homo sapiens
Database: Harmonizome dataset GeneSigDB Published Gene Signatures
Study: PMID:16533762
Link: http://genesigdb.org/genesigdb/signaturedetail.jsp?signatureId=16533762-Table1
Set type: PubMedID
Association: gene-PubMedID associations by PubMedID of publication reporting gene signature
Measurement: association by data aggregation

Genes (66):
- TMOD1 (tropomodulin 1)
- NTRK2 (neurotrophic receptor tyrosine kinase 2)
- CCR1 (C-C motif chemokine receptor 1)
- NOMO1 (NODAL modulator 1)
- HERC2 (HECT and RLD domain containing E3 ubiquitin protein ligase 2)
- SLC29A1 (solute carrier family 29 member 1 (Augustine blood group))
- CAST (calpastatin)
- ENO1 (enolase 1)
- NEK4 (NIMA related kinase 4)
- PROS1 (protein S)
- IGFBP3 (insulin like growth factor binding protein 3)
- AP2B1 (adaptor related protein complex 2 subunit beta 1)
- SLC20A1 (solute carrier family 20 member 1)
- APOC1 (apolipoprotein C1)
- TYROBP (transmembrane immune signaling adaptor TYROBP)
- FTH1 (ferritin heavy chain 1)
- USP11 (ubiquitin specific peptidase 11)
- HTRA1 (HtrA serine peptidase 1)
- CHI3L1 (chitinase 3 like 1)
- TKT (transketolase)
- MMP2 (matrix metallopeptidase 2)
- PHGDH (phosphoglycerate dehydrogenase)
- ITGA5 (integrin subunit alpha 5)
- MYO5A (myosin VA)
- IDH2 (isocitrate dehydrogenase (NADP(+)) 2)
- CTSK (cathepsin K)
- CDH3 (cadherin 3)
- PAK2 (p21 (RAC1) activated kinase 2)
- MFAP4 (microfibril associated protein 4)
- PCDH7 (protocadherin 7)
- GRN (granulin precursor)
- RRM1 (ribonucleotide reductase catalytic subunit M1)
- CLCN4 (Cl-/H+ antiporter 4)
- FTL (ferritin light chain)
- ROBO1 (roundabout guidance receptor 1)
- FST (follistatin)
- UPP1 (uridine phosphorylase 1)
- HTR2B (5-hydroxytryptamine receptor 2B)
- THBS2 (thrombospondin 2)
- MANF (mesencephalic astrocyte derived neurotrophic factor)
- LGMN (legumain)
- USP9X (ubiquitin specific peptidase 9 X-linked)
- RGS5 (regulator of G protein signaling 5)
- TGFB3 (transforming growth factor beta 3)
- IFI16 (interferon gamma inducible protein 16)
- SYNJ2 (synaptojanin 2)
- TUBG1 (tubulin gamma 1)
- ENOX2 (ecto-NOX disulfide-thiol exchanger 2)
- PRC1 (protein regulator of cytokinesis 1)
- PCP4 (Purkinje cell protein 4)
- XPOT (exportin for tRNA)
- TNC (tenascin C)
- SDCBP (syndecan binding protein)
- CBLN1 (cerebellin 1 precursor)
- NKTR (natural killer cell triggering receptor)
- PPIA (peptidylprolyl isomerase A)
- SOD2 (superoxide dismutase 2)
- USP9Y (ubiquitin specific peptidase 9 Y-linked)
- ITGA8 (integrin subunit alpha 8)
- TCP1 (t-complex 1)
- COL6A3 (collagen type VI alpha 3 chain)
- GADD45A (growth arrest and DNA damage inducible alpha)
- PGM1 (phosphoglucomutase 1)
- THRB (thyroid hormone receptor beta)
- ACLY (ATP citrate lyase)
- GPNMB (glycoprotein nmb)
